Disease: congenital nonspherocytic hemolytic anemia 7
Species: Mus musculus
Database: Alliance of Genome Resources disease annotations
Description: An amino acid metabolic disorder and a congenital nonspherocytic hemolytic anemia that is characterized by decreased levels of cellular glutathione and gamma-glutamylcysteine and hemolytic anemia that has material basis in homozygous or compound heterozygous mutation in the GCLC gene on chromosome 6p12.1.
Identifier: DOID:0111681
Synonyms: CNSHA7; gamma-glutamylcysteine synthetase deficiency; glutamate-cysteine ligase deficiency; hemolytic anemia due to gamma-glutamylcysteine synthetase deficiency
Parent terms: is a autosomal recessive disease; is a congenital nonspherocytic hemolytic anemia; is a amino acid metabolic disorder
Evidence codes: IEA electronic annotation

Associated genes (1):
- Gclc (glutamate-cysteine ligase, catalytic subunit): implicated via orthology, IEA based on GCLC (Hsa)
